Organism: Homo sapiens
Source: Harmonizome dataset GeneRIF Biological Term Annotations
Set type: biological term
Association: gene-biological term associations from literature-supported statements describing functions of genes
Measurement: association by literature curation

Genes (25):
USP2 BRCA1 CR2 HDAC1 ATM ADM OGG1 AEBP1 CACNA1A NFKB1 CD46 PLIN2 IAPP AIFM1 REXO2 PIDD1 SGTA TRIM29 ENPP2 BRCA2 TP53 MAPK12 STUB1 BIRC5 NOTCH1

Set: die
